CellMarker 2024
Organism: Homo sapiens
Source: Enrichr
Each entry lists marker genes of a cell type.

Natural Killer Cell Nasal Polyp Human: NCR3, ZNF683, CD96, GZMB, GZMA, GZMH
Natural Killer Cell Ovary Human: CR2, KLRC3, CXCR1, NCAM1, NCR1, XCL2, KLRC1, CCR4
Natural Killer Cell Peritoneal Fluid Human: NCAM1, KLRD1, KIR2DL1, KLRC1, IL7R
Natural Killer Cell Scalp Human: NCAM1, CD8A, GZMB, LTB, PRKRA, FASLG
Natural Killer Cell Soft Tissue Human: NCR1, SH2D1B, KIR3DL1, KIR2DL1, KIR2DL4, PTGDR
Natural Killer Cell Testis Human: GZMK, KLRK1, GZMM, GZMB, KLRB1, GZMH, KLRG1
Natural Killer T (NKT) Cell Kidney Human: FCGR3A, GNLY, NCOR2, CD8A, KLRD1, PRF1, CD3E, IL7R
Natural Killer T (NKT) Cell Peripheral Blood Human: FCGR3A, ZNF683, PTPRC, CD8B, NCAM1
Natural Killer T(NKT) Cell Kidney Human: GNLY, CD8A, NKG7, CD3E, IL7R
Natural Killer T(NKT) Cell Skin Human: NCAM1, CRTAM, NCR1, NKG7, KLRB1, CD3E, CD3D
Natural Killer T(NKT) Cell Venous Blood Human: NCR3, NKG7, KLRD1, CD3E, CD3D
Nephron Progenitor Cell Embryonic Kidney Human: SALL1, SIX1, ITGA8, SIX2, TMEM100
Nephron Progenitor Cell Kidney Human: SALL1, EYA1, CRABP2, LYPD1, SIX1, DAPL1
Neural Stem Cell Embryo Human: SOX1, MAP2, IL6ST, LIFR, HOPX
Neuroendocrine Cell Bladder Human: CHGB, NCAM1, SYP, ENO2, MEN1
Neuron Cerebral Organoid Human: GNGT1, RCVRN, RALGAPA1, MAP2, NRL, DCX
Neuron Cerebrospinal Fluid Human: NFASC, NRCAM, SNAP91, NPTN, SYN1
Neuron Kidney Human: NCAM1, STMN2, MSX1, ELAVL3, ELAVL4, NEUROD1
Neuron Pluripotent Stem Cell Human: SYT4, GAP43, SYT1, MAP2, STMN2, SLC17A6, NEFM
Neutrophil Liver Human: FCGR3B, MPO, ITGAM, CD33, FUT4
Non PT Tubular Cell Kidney Human: KRT17, SLC12A1, SLC24A1, SLC4A1, UMOD, UPK3A
Non-neuron Brain Human: REST, SLC1A3, SOX9, PAX6, S100B
Nucleus Pulposus Cell Bone Marrow Human: COL2A1, KRT19, KRT18, FOXF1, KRT8, SOX9
Nucleus Pulposus Cell Nucleus Pulposus Human: KRT19, FOXF1, PTN, PAX1, CD24
Oligodendrocyte Cortex Human: VCAN, PDGFRA, MOG, OLIG1, OLIG2, MOBP, SOX10
Ovarian Cell Ovary Human: EPCAM, MMP7, KLK6, PROM1, NECTIN3, CD44
P53-like Cell Bladder Human: DES, CNN1, PCP4, MFAP4, FLNC, PGM5, MYH11, ACTG2
Pan-trophectoderm Cell Embryo Human: MUC15, GATA3, GATA2, OVOL1, CYP19A1
Pancreatic Endoderm Cell Undefined Human: FOXA2, SOX17, PDX1, PAX6, NKX6-1
Panneuron Undefined Human: EEF1A2, SNAP25, KCNIP2, KIF1A, STMN2, NEFL, SERPINF1, DCLK2
Panvascular Cell Lung Human: CLEC1A, ESAM, CLEC14A, ENG, ITM2A, PCDH17
Papillary Fibroblast Skin Human: COL6A1, PDPN, COL23A1, NTN1, DPP4, PTGDS
Parietal Progenitor Cell Stomach Human: H6PD, FGD5, CFH, FKBP14, HBB, KERA
Pelvic Epithelial Cell Kidney Human: SLPI, LCN2, S100P, SAA1, MUC4, S100A9
Pericyte Adipose Tissue Human: NGFR, PTPRC, MCAM, PECAM1, CSPG4
Pericyte Breast Human: COL1A2, RGS5, MCAM, TAGLN, MYH11, DCN
Pericyte Stomach Human: RGS5, PDGFRB, TAGLN, COXFA4L2, MYL9
Pericyte Synovium Human: NT5E, PPARG, THY1, DLK1, DPP4, ICAM2
Plasma Cell Breast Human: PTPRC, SDC1, VIM, LAPTM5, JCHAIN
Plasma Cell Skin Human: IGLL5, CD79A, PRDM1, CD27, CD38, JCHAIN, MS4A1, MZB1
